Organism: Rattus norvegicus
Source: PathWhiz, Enrichment Map gene sets
Note: members projected from human orthologs

Genes (14):
Agl, Amy2, Gbe1, Gck, Gpi, Gusb, Gys2, Hk2, Pgm1, Pgm2l1, Pygl, Ugdh, Ugp2, Ugt2b34l1

Pathway: Glycogenosis, Type III. Cori Disease, Debrancher Glycogenosis
Identifier: PW000529
